# Scn4b

Organism: Mus musculus
Source: miEAA, miRTarBase mature

microRNAs (5):
mmu-miR-149-5p, mmu-miR-15a-5p, mmu-miR-181a-5p, mmu-miR-324-3p, mmu-miR-425-5p
